# TCF dependent signaling in response to WNT

Organism: Homo sapiens
Source: Harmonizome dataset Reactome Pathways 2014
Set type: pathway

Genes (190):
AKT1, AKT2, AMER1, APC, ASH2L, AXIN1, AXIN2, BCL9, BCL9L, BTRC, CAV1, CBY1, CCDC88C, CDC73, CHD8, CREBBP, CSNK1A1, CSNK1E, CSNK1G2, CSNK2A1, CSNK2A2, CSNK2B, CTBP1, CTNNB1, CTNNBIP1,
CUL3, CXXC4, DACT1, DKK1, DKK2, DKK4, DVL1, DVL2, DVL3, EP300, FRAT1, FRAT2, FZD1, FZD2, FZD4, FZD5, FZD6, FZD8, GSK3B, H2AB1, H2AC14, H2AC18, H2AC20, H2AC4, H2AC6,
H2AC7, H2AX, H2AZ1, H2BC1, H2BC11, H2BC12, H2BC12L, H2BC13, H2BC14, H2BC15, H2BC17, H2BC21, H2BC26, H2BC3, H2BC4, H2BC5, H2BC9, H3-3A, H3-4, H3C1, H3C15, H4C1, HDAC1, HECW1, KAT5,
KLHL12, KMT2D, KREMEN1, KREMEN2, LEF1, LEO1, LGR4, LGR5, LGR6, LRP5, LRP6, MEN1, MYC, PIP5K1B, PPP2CA, PPP2CB, PPP2R1A, PPP2R1B, PPP2R5A, PPP2R5B, PPP2R5C, PPP2R5D, PPP2R5E, PSMA1, PSMA2,
PSMA3, PSMA4, PSMA5, PSMA6, PSMA7, PSMA8, PSMB1, PSMB10, PSMB11, PSMB2, PSMB3, PSMB4, PSMB5, PSMB6, PSMB7, PSMB8, PSMB9, PSMC1, PSMC2, PSMC3, PSMC4, PSMC5, PSMC6, PSMD1, PSMD10,
PSMD11, PSMD12, PSMD13, PSMD14, PSMD2, PSMD3, PSMD4, PSMD5, PSMD6, PSMD7, PSMD8, PSMD9, PSME1, PSME2, PSME3, PSME4, PSMF1, PYGO1, PYGO2, RBBP5, RBX1, RNF146, RNF43, RPS27A, RSPO1,
RSPO2, RSPO3, RSPO4, RUVBL1, RYK, SFRP1, SFRP2, SMARCA4, SMURF2, SOST, TCF4, TCF7, TCF7L1, TCF7L2, TERT, TLE1, TLE2, TLE3, TLE4, TNKS, TNKS2, TRRAP, UBA52, UBB, UBC,
USP34, USP8, WIF1, WNT1, WNT3, WNT3A, WNT4, WNT5A, WNT8A, WNT8B, WNT9A, XIAP, XPO1, YWHAZ, ZNRF3

Link: http://www.reactome.org/PathwayBrowser/#/R-HSA-201681
